Organism: Homo sapiens
Source: miEAA, NPInter mature

microRNAs (31):
hsa-miR-106a-3p, hsa-miR-106b-3p, hsa-miR-1271-3p, hsa-miR-143-3p, hsa-miR-16-1-3p, hsa-miR-182-3p, hsa-miR-18a-3p, hsa-miR-18b-5p, hsa-miR-20b-3p, hsa-miR-212-5p, hsa-miR-29a-5p, hsa-miR-29b-2-5p, hsa-miR-31-5p, hsa-miR-320b, hsa-miR-320c, hsa-miR-320d, hsa-miR-329-3p, hsa-miR-330-3p, hsa-miR-346, hsa-miR-362-5p, hsa-miR-4429, hsa-miR-4735-5p, hsa-miR-493-5p, hsa-miR-506-3p, hsa-miR-519d-3p,
hsa-miR-526b-3p, hsa-miR-670-5p, hsa-miR-877-3p, hsa-miR-9-5p, hsa-miR-93-3p, hsa-miR-96-5p

microRNA set: SND1
